Organism: Saccharomyces cerevisiae
Source: YeastEnrichr library GO Molecular Function 2018
Set type: genes annotated to a Gene Ontology molecular function

Genes (9):
- ALD2 (aldehyde dehydrogenase (NAD(+)) ALD2)
- ALD3 (aldehyde dehydrogenase (NAD(+)) ALD3)
- ALD4 (aldehyde dehydrogenase (NADP(+)) ALD4)
- ALD5 (aldehyde dehydrogenase (NAD(P)(+)) ALD5)
- ALD6 (aldehyde dehydrogenase (NADP(+)) ALD6)
- HFD1 (hexadecenal dehydrogenase)
- MSC7 (meiotic recombination directing protein)
- YGL039W (carbonyl reductase (NADPH-dependent))
- YNL134C (uncharacterized protein)

Gene set: aldehyde dehydrogenase (NAD) activity (GO:0004029)
